Gene set: reg1b
Species: Homo sapiens
Database: Harmonizome dataset GeneRIF Biological Term Annotations
Description: regenerating islet-derived 1 beta. This gene is a type I subclass member of the Reg gene family. The Reg gene family is a multigene family grouped into four subclasses, types I, II, III and IV based on the primary structures of the encoded proteins. This gene encodes a protein secreted by the exocrine pancreas that is highly similar to the REG1A protein. The related REG1A protein is associated with islet cell regeneration and diabetogenesis, and may be involved in pancreatic lithogenesis. Reg family members REG1A, REGL, PAP and this gene are tandemly clustered on chromosome 2p12 and may have arisen from the same ancestral gene by gene duplication. [provided by RefSeq, Jul 2008] (NCBI Entrez Gene Database, 5968)
Set type: biological term
Association: gene-biological term associations from literature-supported statements describing functions of genes
Measurement: association by literature curation

Genes (5):
- REG1A (regenerating family member 1 alpha)
- REG1B (regenerating family member 1 beta)
- REG3A (regenerating family member 3 alpha)
- REG4 (regenerating family member 4)
- SYCN (syncollin)
